DAG and IP3 signaling
Rattus norvegicus, Reactome, Enrichment Map gene sets

Identifier: R-RNO-1489509.1
Note: members projected from human orthologs

Genes (27):
Adcy4, Prkcd, Pde1c, Calm3, Adcy1, Prkar1b, Pde1a, Grk2, Adcy9, Prkca, Prkar2b, Adcy2, Camkk2, Adcy5, Adcy7, Camkk1, Pde1b, Prkar1a, Adcy6, Camk4, Prkacb, Adcy8, Prkcg, Adcy3, Prkce,
Prkaca, Prkar2a
